# Chromosome UScaf2138

Organism: Sus scrofa
Source: miEAA, miRBase Chromosomes precursor

microRNAs (1):
- ssc-mir-184
